Organism: Danio rerio
Source: Gene Ontology annotations
Aspect: molecular function
Evidence codes: IBA biological aspect of ancestor; ISS sequence or structural similarity

Genes annotated directly (2):
- rc3h1b (ring finger and CCCH-type domains 1b): enables, IBA
- mettl16 (methyltransferase 16, N6-methyladenosine): enables, ISS

GO term: RNA stem-loop binding
Binding to a stem-loop in an RNA molecule. An RNA stem-loop is a secondary RNA structure consisting of a double-stranded RNA (dsRNA) stem and a terminal loop.
Identifier: GO:0035613
Synonyms: RNA hairpin binding; RNA hairpin loop binding
Parent terms: is a RNA binding
